GO term: antimicrobial peptide secretion
Species: Drosophila melanogaster
Database: Gene Ontology annotations
Description: The regulated release of an antimicrobial peptide from a cell or a tissue. Such peptides may have protective properties against bacteria, fungi, viruses, or protozoa.
Identifier: GO:0002776
Parent terms: is a peptide secretion; part of antimicrobial peptide production
Aspect: biological process
Evidence codes: IMP mutant phenotype

Genes annotated directly (2):
- pkaap (pkaap): involved in, IMP PMID:27190105
- Rab11 (Rab11): involved in, IMP PMID:27190105
